Disease: Ovarian Insufficiency
Species: Homo sapiens
Database: DisGeNET, all sources
UMLS: C1401084
Class: Disease or Syndrome

Score below 0.1, mostly text-mined (9):
- NR5A1 (nuclear receptor subfamily 5 group A member 1)
- FMR1 (fragile X messenger ribonucleoprotein 1)
- AIRE (autoimmune regulator)
- FOXL2 (forkhead box L2)
- CTNNB1 (catenin beta 1)
- GDF9 (growth differentiation factor 9)
- SSB (small RNA binding exonuclease protection factor La)
- CLPP (caseinolytic mitochondrial matrix peptidase proteolytic subunit)
- BMP15 (bone morphogenetic protein 15)
